# AtMYB103 (AT1G63910)

Organism: Arabidopsis thaliana
Source: AGRIS AtRegNet

Confirmed direct targets, PMID 25533953 (2):
HCT 4CL1
